heparan sulfate 2-sulfotransferase activity
Macaca mulatta, Gene Ontology annotations

Catalysis of the reaction: 3'-phosphoadenosine 5'-phosphosulfate + heparan sulfate = adenosine 3',5'-bisphosphate + heparan sulfate 2-O-sulfate; results in 2-O-sulfation of iduronic acid residues in heparan sulfate.

Identifier: GO:0004394
Synonyms: heparan sulfate 2-O-sulfotransferase activity; heparan-sulfate 2-O-sulphotransferase activity
Parent terms: is a heparan sulfate sulfotransferase activity
Aspect: molecular function
Evidence codes: IBA biological aspect of ancestor; IEA electronic annotation

Genes annotated directly (1):
- HS2ST1 (heparan sulfate 2-O-sulfotransferase 1): enables, IBA; IEA
